Gene set: regulation of reactive oxygen species metabolic process (GO:2000377)
Species: Danio rerio
Database: FishEnrichr library GO Biological Process GeneRIF Predicted zscore
Set type: genes predicted for the term from their co-expression with genes already linked to it

Genes (49):
cbfb, cxcr4b, glrx2, ponzr1, nme2b.1, keap1a, upk3b, il6r, ebf2, cebpa, slc7a3a, mpx, cybb, mmp25b, slc30a10, dlx4b, tlr5b, rgs2, tlr3, inpp5d, selp, tlr5a, hlx1, fli1rs, ahr2,
apol1, scinlb, gpr183a, gadd45aa, myd88, socs1a, tfpi2, ezra, ptpn6, cap1, cd2ap, elovl5, arrb2b, abcc4, myb, tnfrsf1a, haus3, cebp1, arl6ip1, dlx5a, spi1b, wasb, optn, cfl1l
